WIPF3 (Homo sapiens): relations recorded in curated interaction databases

WIPF3 interacts with ACTB (BioGRID) [PMID 34079125, 35271311]; ACTC1 (BioGRID) [PMID 30890647]; ACTG1 (BioGRID) [PMID 35271311]; CDC42 (BioGRID) [PMID 31871319]; DNMBP (BioGRID) [PMID 14506234]; GRB2 (IntAct/BioGRID) [PMID 21706016, 28514442, 31980649, 33961781]; ITSN1 (BioGRID) [PMID 28161632]; ITSN2 (BioGRID) [PMID 28161632]; NCK1 (BioGRID) [PMID 33961781]; NCK2 (IntAct/BioGRID) [PMID 26186194, 28514442, 33961781]; PFN1 (BioGRID) [PMID 34079125]; PRNP (BioGRID) [PMID 36543142]; VSTM2L (HPRD) [PMID 11553796]; WASL (IntAct/BioGRID) [PMID 23414517, 28514442, 33961781, 35271311].